nicotinate-nucleotide diphosphorylase (carboxylating) activity
Bos taurus, Gene Ontology annotations

Catalysis of the reaction: CO2 + diphosphate + nicotinate D-ribonucleotide = 5-phospho-alpha-D-ribose 1-diphosphate + 2 H+ + quinolinate.

Identifier: GO:0004514
Synonyms: nicotinate-nucleotide pyrophosphorylase (carboxylating) activity
Parent terms: is a pentosyltransferase activity
Aspect: molecular function
Evidence codes: IBA biological aspect of ancestor; IEA electronic annotation; ISS sequence or structural similarity

Genes annotated directly (1):
- QPRT (quinolinate phosphoribosyltransferase): enables, IEA; ISS; IBA
